MEIS1 (Meis homeobox 1)
Homo sapiens, ChEA3 tissue library, muscle

Content: genes co-expressed with the factor in samples of this tissue

Co-expressed genes (300):
STON1, MAB21L2, TMTC2, MYLK, MYH11, TRIM2, MTCYBP21, PSD, PRIMA1, UBXN10, FOXP1, GLP2R, NECAB1, RP11-598O12.1, PBX1, LHCGR, RP11-462D18.2, TACR2, PDZRN4, EPHA6, MTCL1, NKX2-3, SAXO6, BMP3, STON1-GTF2A1L,
CTB-133G6.1, LPP, PDE5A, ROR2, FNBP1, NT5DC3, CC2D2A, LIPI, CDHR3, NRP2, ACTG2, RP11-114M1.3, RBFOX3, RP11-346E8.1, PPP1R12A, PGM5, LSAMP, GTF2A1L, RP11-379I19.2, METTL24, RP11-301A5.2, ZNF354B, MAPK10, GNAO1, PRDM6,
CHRM3, SPATA12, RP11-152F13.13, CSRP1, NDE1, PDE3B, SEMA3A, C3orf70, RBPMS, GRIK3, CNGA3, RP11-231N9.1, TRPC1, CACNA1C, EPHA7, FOXP2, KRT24, RYK, SLC8A2, ATP2B4, MTND5P1, SYDE2, LTBP1, KCNMA1, AQP8,
IFT140, SEZ6, DMXL2, PBX3, PDGFRA, FAXC, TRANK1, GEM, PRICKLE2, MTND4P8, PCSK7, CCT4P2, KLHL42, DCDC2B, SHANK2, NPY4R2, EEIG2, PIRT, LAMA4, LRCH2, PLD1, TPSG1, PTPN13, DOCK1, NSD3,
AC009474.1, DLG3, FLNA, JCAD, FOXF1, DCUN1D4, AHNAK2, VIP, CDK14, SLC5A7, CHRM2, ZNF33BP1, NTN3, RAB23, STEAP2, TMOD2, INSYN2A, ABCA1, GPR17, ZFHX3, WDR19, PLA2G2F, PCDH18, PTGER3, CPD,
PRKCI, PELI2, PLXNB3, AC004945.1, PRKCB, SLFNL1, VPS41, EHBP1, PIK3C2A, MFHAS1, GPR161, GJC1, HACD4, ADH5, CARMIL1, SLC37A3, CDC14B, PDE3A, PCP4L1, BTC, CAB39L, IL6ST, QRFP, LRIG3, SNX32,
RP11-317B17.4, RP11-452D2.2, PTCHD1, IDH1, DIP2C-AS1, RAB3D, ETNK1, GLDN, TMEM252, SBF2, SLC2A13, LRBA, TPST1, NFATC4, TMEM35A, TCEAL2, NPY4R, NINL, KITLG, UGT1A7, ATP8B2, SKOR2, NBEA, EPHB4, GUCY1B1,
ZNF83, CACNA1H, CADPS2, EHMT2, IRAG1, JAZF1, AKAP12, CTTNBP2, CNTNAP3B, WDR11, FGFR2, SREK1, RAB8B, CTBP2P8, SHC3, WDR48, DSTN, APPBP2, KIAA0753, EFCAB13, PLEKHA5, MEIS3, AC159540.14, ADGRB3, TRIOBP,
KIDINS220, TBL1XR1, DNAJB14, TMEM51, WEE1, DDR2, TTC28, HHIPL1, PTBP2, TP53BP1, PRKACB, KLHL5, JMY, GPSM1, LPIN2, MAP9, BCL11A, FRRS1, GUSBP9, NAV2, PRKG2, REPS2, SEMA3E, MST1L, GPC6,
MAP3K12, RASSF3, ENTPD4, TLK1, LRRC3, VN1R76P, PDK3, KCNIP4, SHISAL1, GOT1L1, AC090094.1, MID1, MEIS2, SSX2IP, SLC9A3, DYNC2H1, CD46, TES, BTAF1, FNDC3A, CLCA4, POLI, NTSR1, NHSL2, NKX3-2,
TRHDE, TWSG1, RBMS1, MYEF2, CAND1, CACNB2, SLC41A2, ITGB8, SLC11A2, NOL4L, ZNF609, KIT, C8orf88, TBC1D5, CSNK1G3, MORN5, GS1-124K5.10, DNM1P51, MAGI3, BMP2K, NLGN1, TRIM17, PJA2, GRIP1, AKAP11,
MTCO1P9, TCF20, SS18, PTEN, EGLN2, EPHB2, MCC, TMEM200B, STARD9, WWC3, CIBAR1, RPL7L1P9, DZIP1, OR7E12P, CPA6, DSE, LPAR1, DGKH, COLEC12, NPTX1, AKT3, CHL1, TENM4, PLEKHA8, ALG1L2
